Organism: Homo sapiens
Source: Harmonizome dataset GO Biological Process Annotations 2023
Set type: biological process
Association: gene-biological process associations from curated gene annotations
Measurement: association by literature curation

Genes (25):
ABCC2, FOLR1, FOLR2, FOLR3, GIPC1, GJA1, PDPN, SLC13A2, SLC13A3, SLC13A5, SLC17A6, SLC17A8, SLC19A1, SLC1A1, SLC1A3, SLC1A7, SLC22A6, SLC25A10, SLC25A32, SLC26A1, SLC26A6, SLC26A7, SLC26A8, SLC46A1, UCP2

Gene list: dicarboxylic acid transport
The directed movement of dicarboxylic acids into, out of or within a cell, or between cells, by means of some agent such as a transporter or pore. (Gene Ontology, GO_0006835)
Link: http://amigo.geneontology.org/amigo/term/GO_0006835
